Amyloidosis
Homo sapiens, Enrichr library Jensen DISEASES

Set type: genes associated with a disease
Resource: http://diseases.jensenlab.org/

Genes (27):
ABCA7 ADAM10 APOA1 APOE APP B2M CST3 FGA IL31RA ITM2B LYZ MEFV MT-ND1 MT-ND2 NLRP3 OSMR PPP5C PRNP PSEN1 PSEN2 SAA1 SAA2 SORL1 TACSTD2 TGFBI
TNFRSF1A TTR
